Organism: Homo sapiens
Source: miEAA, GO Annotations indirect mature

microRNAs (12):
- hsa-miR-135b-3p
- hsa-miR-203a-3p
- hsa-miR-222-3p
- hsa-miR-26b-5p
- hsa-miR-3674
- hsa-miR-3929
- hsa-miR-4438
- hsa-miR-4478
- hsa-miR-5680
- hsa-miR-6806-5p
- hsa-miR-92a-3p
- hsa-miR-92b-3p

microRNA set: protein deglycation, glyoxal removal (GO:0036529)
